IM-95M
Homo sapiens, Harmonizome dataset Klijn et al., Nat. Biotechnol., 2015 Cell Line Gene Expression Profiles

cell line derived from stomach (Klijn et al., Nat. Biotechnol., 2015)

Set type: cell line
Association: gene-cell line associations by differential expression of gene across cell lines
Measurement: gene expression by RNA-seq

High expression (1167):
PBLD PIPOX SLC39A5 PAQR8 AXDND1 EHHADH SIAE TBC1D12 CATSPERZ ZNF189 METAP1 SEPSECS LYG1 SLC25A23 QNG1 SLC39A14 AGAP11 PPARA LRRCC1 HFE EHHADH-AS1 NOTCH4 RBM47 SNX13 DDAH1
AMN INO80D LOC100287896 TRIM24 NPC1L1 ACRBP PPP1R36 ZNF252P SP1 SLC44A1 SCP2 TMT1A RAB40B KLF3 PANK1 CASK BTN2A3P TTLL9 TTC38 TNRC6B CARMIL1 GARIN1A TBC1D8B ACADS AK7
SLC22A23 BCKDHB USP46-DT ZNF440 ACSL1 FAM171A1 DECR1 THUMPD1 ALOX12B CYP51A1 TPP1 RALBP1 GSKIP USF3 SARAF NCOR1 ATG2B THAP5 HNRNPUL2 NAPEPLD C8G SRCAP PLS1 ZBED5-AS1 SFMBT1
NBR1 TRAK1 CCDC186 CHD2 ZFP36L2 NAT1 NDUFA5 LDHD AQP1 POFUT3 GRAMD1C CES3 FCHO2 ACSM3 CRYL1 BKGD HDHD3 GUCY2C MT-ATP8 GUSB ERN2 AGL DHRS4-AS1 C4orf33 LIN54
OSBP MAGIX MAT2B BCAT1 TMEM253 GALK2 SYNJ2BP EHF PRDX3 TIGD2 ERI2 GOLGA4 PAXIP1-AS2 PLBD1 TRIM4 HSD17B4 PLPP5 GOLGB1 TMEM68 CDNF PAXIP1 ZNF69 FAM81A NUDT12 JADE1
ALCAM USP24 LOC100131691 SH3BGRL2 AHR MIER3 SDHAF3 CHST5 PDSS2 HNRNPUL2-BSCL2 ALAD SERINC5 HPSE PANK3 LRRC56 SNORC HSD17B11 FANCF CORT EXOC1 HEXB LPAR5 LANCL1 CALCOCO2 CDKL1
PON2 ZMYND12 INTS8 AKAP1 CMPK1 GALM MT-ATP6 MT1F MOB3B PKDREJ ANKMY2 MST1 CCDC25 AP5M1 SREBF1 DQX1 ERV3-1 ZNF888 PLCB3 TSPAN13 ESCO2 PNPLA3 NLRP9 LOC284837 ABHD18
TMEM238 SRRM2-AS1 ACBD5 MYO5C CAPN5 ZC3H6 LOC100129484 ZSCAN12P1 CATSPER3 SUMF2 AKAP9 VIPR1 SYPL1 TIPE1 CTH HIPK3 RFX5 SUOX UBR3 TCAF1 SMC2 SLC44A4 ANKRA2 RC3H1 CNNM3
C8orf82 SMC1B ARHGAP12 SLC35A3 TCEA3 HES1 ANK1 TSPAN12 SOCS6 OTX1 KLHDC2 SLC10A5 PCMTD1 BTNL9 ZNF266 DIP2A NDUFS1 MLXIPL SEMA4G MBOAT1 HMGCR HSPA4L UST NLRP1 CCNI2
SPIDR CYSTM1 DAZAP2 ACVR1C AMT LDHAL6A IQGAP2 RILP ZNRF2 NBEAL1 ZDHHC11B TENT5A PRR15L TKFC ABHD15 SLC35G1 LY6G5C TMEM38B TLN2 USP8 TCAIM IARS2 NCOA2 FZD3 OBSCN
TRIM68 YTHDF3 LOC100507501 ACMSD CES2 BLTP1 FAM169A LOC100506634 LOC100507487 LGALS4 TMBIM6 S100A4 NOXO1 UBXN2B ZNF816-ZNF321P ERBB3 FDFT1 RDH11 HADH ZKSCAN8P1 LINC00265 PBK FAM184B DGAT1 LOC100132731
KIAA1549 COL4A4 SUCLG2 CYP51A1-AS1 CYP1A1 GSTM3 LBX2-AS1 EEIG2 PM20D2 INSIG1 SETD2 ATP9B MAGI3 MYO5B FHIP1B HMGCL CCDC30 ZNF763 HYAL1 C1orf226 ZNF284 ALPK1 SELENBP1 ZNF321P CAAP1
LMBRD1 SLC60A1 PSMA3-AS1 TMEM220 PWWP2A RHOU UBN2 SRGAP3 PLLP MTMR11 LUC7L2 ARHGEF37 CALML4 PGBD2 CCDC93 PFKFB2 ZNF833P TMEM41B TNFSF9 PTBP3 TMEM59 MCU HYCC2 AKR7L C1RL
GAS2L3 NCR3LG1 RREB1 PEX1 GLTPD2 RAB2A SVIP ALDH6A1 DNAJC16 KIF13B LCOR PMS2P9 PKN3 PCM1 STAT6 CMA1 ETV7 TACC2 H2AZ2 KRIT1 TGS1 PRRT1 WDR6 ZNF702P RAD21
EFNA2 LOC100130705 GAN DMTN RALGAPA2 CCNG2 GLS2 TWSG1 ACER2 ICA1 LOC100294033 VPS4B QARS FAABTP AHI1 UQCRB LBX2 SLC30A5 POC1B-GALNT4 CHDH FGD4 SDHD MAP3K21 GALNT4 UNC13B
RAB11FIP1 BRME1 RMDN1 EXPH5 MT-ND4L SBF2 H2AZ1 NOXA1 TMEM64 CD46 PPP2R5D PSD4 LINC00324 MATN2 DTX4 ZMYND11 ATXN7L1 ACOX1 LOC729603 IDH1 GCSHP3 C10orf143 ATP5F1A GAREM1 NHLRC3
ZC3H12B ATE1 ELMO3 GTF2I ARHGEF39 VPS13C CPS1 CRADD ZDHHC20 CFAP44 NT5C3A CLDN15 KHNYN SLC2A13 BTN3A2 SCARB2 PIK3C2A SLC29A2 ARL6IP1 C1RL-AS1 CYC1 GSTM4 GOLM1 ACE NDRG2
RNF141 INO80 ENTPD5 GIGYF2 SLC25A40 MT1E SRD5A3 DPY19L4 SMPD3 PARP3 AKAP13 ANKRD13C FOXH1 E2F8 CAPZA2 RIDA ZNF223 RBL2 UBXN4 PDXK BICRAL SOS1 VPS50 SLC18B1 AGGF1
ATP5F1B CHP1 PRDM10 AMACR ATP1B1 NEB ZSWIM5 IL17RB ACAA2 ARFGEF1 BACH1 NYNRIN ETAA1 STXBP3 MTHFR TMEM139 BCL6B KCNQ1 ZFP62 DDX17 ZNF506 TNFRSF11A MFSD6 EPHB4 SCD
CYP4V2 ASPRV1 PCSK4 ADAM10 APPL1 MT-ND5 RNPEP HBP1 C1QTNF3-AMACR GALNT1 GALNT12 DNAJB14 ARHGAP42 FRK VCPIP1 REPIN1 ALDH2 CRYZ KMT2C CDCP2 NARS1 CCDC146 SYNE2 NMU TOM1L1
GSDMB PILRB CDK14 BAIAP2L2 IPMK THEM6 METTL27 STK38 PARP4 PLCE1 DDC ZNF398 DGKH PLEKHH1 ELOVL7 LINC00174 TNXB IMPDH2 LOC100129550 UBE4A TRIM2 USP43 JMJD1C KRTCAP3 C2CD5
KIFC2 AP1AR ANO6 ZNF252P-AS1 WASL KLF3-AS1 CAT MPST TNFSF13 ZNF488 NR4A2 PHACTR4 MMACHC AK3 FAT1 ZKSCAN1 GLYCTK FHAD1 ADCY4 VPS13A MT-CO1 EIF1B-AS1 TMEM45B DND1 MLH3
GOLGA2P5 SPTLC1 GLOD4 FER1L5 LOC100506596 CTNNA1 NSD3 PCYOX1 ZNF224 SLC27A3 MST1P2 GSR NIPAL2 MCIDAS SLC67A2 GSTK1 NEO1 MYO1E GOLGA1 SMIM15 MTRES1 MRPL50 LINC01140 MSH4 LOC100507546
FUT2 ABHD14A-ACY1 TEP1 SBNO1 CRYBG3 SLC36A1 PAFAH2 CYP3A5 LOC100507258 COQ9 MYO6 EEA1 RPL13A KMT2E SPR SF3B1 CAMK2N1 CPT2 FABP6 PDS5A SLC7A7 SACK1H CCDC162P TRPM7 PGPEP1
SRI CELF6 PEX7 CADPS2 MINK1 SPIN4 ZBTB1 ZNF318 EPPK1 LOC401068 SOD1 SAR1B GOLM2 MKI67 TTC17 LPCAT3 CSPP1 LEAP2 SHMT1 SH3YL1 PGGT1B TOR1AIP2 CD101 CUX1 FPGT
MPL VILL SFT2D3 PGGHG CDS1 OMA1 NAB1 ZNF468 MIR570HG SMAD4 INTS10 CYP2D6 PIK3R2 CFAP53 JADE2 KDM3B ANKAR NIPSNAP2 HP1BP3 RALGPS1 STPG3-AS1 L2HGDH IFT88 ACTMAP CRACD
KATNAL2 XPC USP34 LOC100507283 COX11 CYB5D2 DNAJC22 ALDH5A1 NCKAP1 ZNF600 NDRG1 PER2 IDNK TASOR TMEM168 KIF16B FBXL19-AS1 CBX8 IL17D NHSL3 LRRC73 SGPP2 TMEM63A KRCC1 UFL1
RPS15AP10 ATP6AP1L LOC653160 GBF1 MIR4720 CAMSAP3 TXNRD3 SERAC1 TACR2 PTPN18 MYLK4 LINC01134 ZNF75D FAM8A1 SLC35B3 LMTK2 LMTK1 UBA7 LINC03040 RNASE4 MLEC NEURL1B AHCYL2 C2orf72 MKRN2OS
TBL2 ZNF561 TRIM7 LAGE3P1 FAAH CASP7 TMEM106B FASTK UTRN LOC100379224 ZNF688 DGKQ TRIP11 CASP6 TMEM229B ABHD17C LOC100289361 SLK CEBPA CTAGE7P CASZ1 DNAJC15 PIGZ SORT1 CMTM4
PDE5A PCGF5 HSBP1L1 KLF5 C6orf47 SPDYE1 CAGE1 CLU GP1BA EPB41L4B ECHS1 LYG2 EIF3A DOCK5 LONP2 GMCL1 MAN2A2 SLC30A9 NPAS2 PRKAR2A ACY1 LAPTM4B POLE4 STPG3 PPFIBP2
CFAP43 SBF2-AS1 GPBP1L1 ICMT TMEM135 CPNE3 ADCK5 DENND1C PLAC8L1 TNRC18 LINC01816 PYROXD2 HAUS4 ZNF225 LOC286437 FAM47E-STBD1 ZFYVE28 LOC643770 HECTD1 HGSNAT PRICKLE4 RAB14 CEP350 PLPBP RELCH
NUMB MKRN1 LOC653712 AP1G2 GBP3 RTKN CERT1 DNAJC28 UBE3C LYN NAA16 MBNL3 ZFYVE19 CASP10 AP1G1 SGK2 LYSMD3 THAP1 HEATR5B HOOK2 PDCD6IP TTC33 METTL25 HEXIM2 CHUK
GPR35 MIR2110 LOC100093631 C22orf46P PEX12 MT1X ARRB1 LHB LOC284023 LOC100652972 EFCAB14 FXYD3 FUCA1 ZNF664-FAM101A ZNF664 VEPH1 SPATA25 TFCP2L1 RNF149 PHEX SMPDL3A MTMR9LP APRG1 RAD54B TMPO BAG1
PPCS IQCH-AS1 CDHR5 THTPA SREBF2 ABHD14A MIR1244-1 VIL1 HLCS DUSP19 BLTP3B GNAT2 TMEM97 AFTPH SLC39A9 UNC119B KANSL1L LRRC39 HECA STEAP2 TLCD2 PARPBP C10orf95-AS1 MLYCD IFNGR1
ZBTB41 ASL TST NOXRED1 BROX STBD1 SNRNP48 RECQL4 LCORL GATAD1 ZBTB44 EMP2 IRF2BP2 PGCKA1 SLC37A3 LOC100293044 SCARF1 HMBOX1 TMX1 WDFY3 PLEKHA1 EP300 SEC16B ADCY10 NUDT18
KDM4A HNF1A SLC49A3 PPIL4 IL17RE LOC113230 IFT54 CD164 GOLPH3L MYCL BAZ1B EIF3E MIR641 C8orf44-SGK3 ADCY6 SAMD12 ZNF780A LOC100506504 PGRMC2 PALB2 ZNF816 DAB2IP NOS1AP SLC8B1 PARP11
KLHL35 APP ZNF652 IRF2 PAN2 DNM2 ECH1 RUFY1 HOOK1 SAT2 GAD1 TNFRSF10A-DT DBI PUM1 MCM9 STX17-AS1 C2 IP6K2 TNFSF12-TNFSF13 TSTD3P ZNF619 SYTL4 PDIK1L SGK3 CGN
GAS6-AS1 BAHCC1 DCST2 SGMS1 PHKG1 MEGF6 SPSB2 ERBB2 C9orf152 MTUS1 CD2AP NFKB1 ARHGEF16 LOC692247 PTPRU LOC100129924 KIF20B RAB33B ACACB SLC35A1 DOP1A ADIRF C1orf21 CCDC47 KBTBD7
ALDH8A1 LMNTD2 TNK1 PTP4A1 TBL1XR1 CFB PXYLP1 BRD8 RPL3 DENND4C MCCC2 PPP2R5A AOPEP ASB14 DENND10P1 CTSH SLMAP TMEM198B OVGP1 PEX11A FBXO8 CTDSPL LAMB2 DORIP1 CNNM2
SNORD59B GORASP1 RAG1 MINDY4 ATF2 CDC42SE2 ZNF397 ZNF395 HIRA DENND6A EIF2AK1 ATF7 BTBD7 CHKB-CPT1B C6orf136 MUC1 BSG SIGIRR PLCB1 FAM47E PPP1R16A FREY1 TPPP CCNP KLLN
NOSTRIN MRPL43 HECTD3 PEX11G CDC40 BBOF1 EPB41L1 AKR7A3 GFPT1 LAMTOR3 MIA2 PHF14 CRACR2B ZBTB8A SNTB1 FOXP1 MIER1 AFG3L2 ANG FNBP1L NUDT16 RARRES1 SSR1 PHOSPHO2-KLHL23 ANKRD36BP1
CYB5D1 ACSS2 CEBPD MT-ND6 TET2 CNOT11 CIMIP2B ARHGAP27P1 ASAH1 ZNF462 GPSM2 ADIRF-AS1 MICU1 SHROOM3 DEPDC5 PTEN MTDH LMBRD2 LLGL2 SFI1 ACAD10 PLCH1 SLC16A13 PECR CRYBG1
LNPK NPFF DTWD2 CHMP7 BPNT1 INMT-MINDY4 ALDH9A1 EML6 WAC-AS1 SNX15 TLK1 DEPTOR ZZEF1 HELQ BAZ2B PRR14L RPL22L1 ITPK1 CALCOCO1 DTX2P1-UPK3BP1-PMS2P11 FBXO21 MAGI1 C5 FAM227B ZNF638-IT1
CCAR1 PHIP COX5B SMIM19 AKR1A1 PIWIL4 WHAMMP1 THBS2 REV3L COQ2 INO80C SPTBN5 LINC01530 EIF4B SREK1 ZNF254 DENND2D NFE2L2 SPTBN4 DDHD2 LOC730081 VMO1 NUMA1 TOB2 NR3C2
BHLHE41 SPTY2D1 LOC100507520 WEE2-AS1 CCDC17 AK9 SPPL2A TMC4 KLHL23 ESAM FAM53B FZD5 ABCA2 RDH12 STARD4 CFAP126 STAT5A SEPTIN10 QRSL1 WFIKKN1 IVD LIME1 MRPS35 PPP1R3E PURB
FBXO4 ETFBKMT GRAMD1B CAPN7 ID2 LRRC37A6P EIF4EBP2 PCBP1-AS1 BAZ2A PSEN1 TMEM127 SPRYD4 FOXD2 YTHDC2 SC5D ZBED3 DALRD3 LIN7C SP140L PDCL3P4 MACROD2 ARHGEF11 CBX7 USP47 LRGUK
ZBTB40 EBP RAD51-AS1 C18orf32 BRD2 NBR2 GRTP1 SENP6 PRRG4 NDUFA6-DT ZNF564 TEX264 RDH5 GPD1L MARVELD3 RIBC1

Low expression (435):
AK8, ARL14EP, WASF1, ZNF749, NAA10, TBCB, ERI3, ZNF821, CLIC4, DNMT3B, CBX6, L3MBTL3, S1PR2, SLFNL1-AS1, DHX40, SCMH1, YIF1A, CUL4B, ABCC5, KIF3C, COMMD7, POP4, DNTTIP2, GNG10, MSANTD4,
ESD, FZD2, MAGED2, EIF2B3, DRAP1, MSANTD3, MYL6B, TSPYL4, ZC2HC1A, FAH, NDST1, HSPH1, PFDN2, MSANTD3-TMEFF1, P2RX4, SRM, UBE2E1, DNAJB11, MAPRE1, DTD1, TXNDC9, TBC1D19, ZBTB10, HSPA13, HIVEP3,
MEX3A, AGO4, SEC63, MRPL36, LINC00662, TMEM67, ZXDA, KLC1, TMEM170B, TSPAN33, SNTA1, BMS1, LOC654342, KATNAL1, NUP93, DZANK1, TACC1, GLYR1, SENP7, ZNF579, TET1, LOC730101, PTPN1, KIFAP3, PRPF40B,
GABBR1, DNAJC18, SWAP70, CCDC122, AP1M1, RNASEH1, MYO5A, C17orf100, PIP4P2, CERS5, GOSR2, GTF2F1, HNRNPA1L2, PYCR2, MOB1B, MCRIP1, POLR3C, TBC1D9, SLC23A2, ST3GAL5, CHCHD6, SLC2A1-DT, LITAF, GUSBP1, PLEKHG2,
EIF2S2, PPM1K, UBAP2L, CFAP20DC, PDCD5, ADD3-AS1, C2orf81, KPTN, LDHA, B3GAT2, DNMT3A, UBE2E2, PSMD8, ZNF211, SMAP1, CTPS1, PIP5K1A, CHST14, CSGALNACT2, DPF2, TMEFF1, PNO1, MNS1, WIPI1, DNAJC25-GNG10,
NVL, ZNF416, NDUFS6, CARS2, CFAP20, DPM1, MPP1, TCEA2, PER3, TBKBP1, TRAPPC12, ARL13B, PKIG, GYG1, B3GAT3, BYSL, ITPR1, HIKESHI, RAB3GAP2, NPR1, DUBR, ZNF773, LRIF1, CHML, BBS10,
CHIC1, TP53TG1, ADSL, ABCC6, POLR2I, WDR35, SLC16A6, FAM229B, NXPE3, MED27, WDR54, SGTB, LINC00526, OGFRL1, PRKAB1, KLF10, ABHD8, ACOT7, ZNF518A, MDH1B, GABARAPL1, FKRP, ZNF850, ZNF493, EIF4E2,
PRNP, DYNLRB1, ERCC1, AANAT, CCNQ, NHP2, EPM2AIP1, ZNF419, KXD1, TBCEL, MRPS23, TPST1, PGF, IDH3G, ZNF708, HAP1, PRPH, KNOP1, SUCO, GRAMD1A, NUFIP1, SEPT5-GP1BB, MFGE8, RTL8B, MLH1,
NR1D1, NMD3, FNBP1, ZNF420, ELOF1, IFT25, PSMA7, ACBD6, POT1, DRG2, GSEC, ARL4D, KLF9, MRTFA, C1orf216, IFT74, RDX, NUBPL, SLC2A1, VKORC1, DDX27, MRPL21, CLPTM1L, CROT, HVCN1,
SNHG33, SPATA24, NAT14, WDR38, ANAPC11, HMGA1P8, CLGN, TMCC2, SLC20A1, GPRIN1, GMPR, IPO5, MAP4K2, SUB1, VCF1, NDUFC2, RNF14, PRKD3, ROMO1, CDC42EP3, FAM89A, SCN1B, PARP6, CCDC167, SLC39A3,
RUVBL1, SLC29A4, PPAT, CNTLN, TCTN1, PSMD1, MED12L, TRIP13, GGH, MKRN2, HSD11B1L, GPSM1, FBXL2, OXCT1, ZMAT5, GNPDA2, C19orf12, TYW2, EBNA1BP2, CORO1A, EMD, SAP30BP, QSER1, SLC36A4, MRPL14,
DPF1, YIPF1, MTERF1, RAE1, ZNF605, USP2, CEP85L, SPNS2, MAFG, BCAS4, TNFAIP8L2-SCNM1, EOLA2, ORC6, SCNM1, UBL5, LNP1, RPGRIP1L, TRPC1, GOLIM4, NBEA, EXOSC7, PSMD4, WDR77, DCTD, SPIRE1,
PANX2, NIPSNAP3A, IMPACT, ZNRD2, ARMCX3-AS1, ZNF512B, NAA15, IFT70A, ARFRP1, ZNF784, RTL8C, GSPT1, KLHL5, KCTD17, NTMT1, NPHP1, USP27X-DT, DUSP5, ARSG, KCTD10, ADD3, MARS1, IFT57, WWC2, CDCA4,
PMPCA, NR1D2, UCHL3, PFDN4, HLA-C, SIX4, SKIL, SLC26A10P, GART, LAS1L, CD2BP2, NOCT, NME1, COPS8, MAP7D1, AP2S1, ICA1L, C19orf53, PLEKHF1, ATOX1, PARL, DENND5A, ETF1, PRMT6, ZNF845,
GGT7, SCUBE3, SEC61B, BTN2A2, EXOSC1, KATNB1, MIR1181, NGFR, OSBPL6, UBA2, MPP2, RAB3IL1, ELOVL5, HAUS7, MED10, MAP7D3, BAG6, PLB1, FAM117A, JUN, ZNF417, FADS1, NEDD8, PSMB7, TOR1A,
DEGS1, IFRD1, RTL8A, NEDD8-MDP1, ZNF530, RBM14-RBM4, BCYRN1, LTN1, DNTTIP1, BORCS8, EIF5B, SNRPD2, RRP15, TLCD5, SRFBP1, TRMT61A, CLN5, STAC2, PRPF31, RASD2, TIMM50, PGAM1, YRDC, DNAH17, LOC100506844,
GAMT, ORAI2, TSEN15, BABAM1, OBSL1, SEPTIN5, SNRPC, GPR176, CAVIN4, FARP1, TSNAXIP1, GTF2F2, TBL3, RFESD, GNE, ARL6IP4, HEATR6, TTC7B, COPS9, OSCAR, RELT, TTI1, SNHG16, LINC00667, NOSIP,
EPB41L2, PCYOX1L, PELO, SSBP2, MPV17, SENP5, RUVBL2, TUBA1A, UBE2Q2, FYN
